Xanthosine
Homo sapiens, Harmonizome dataset HMDB Metabolites of Enzymes

A purine nucleoside in which xanthine is attached to ribofuranose via a beta-N(9)-glycosidic bond. (Chemical Entities of Biological Interest Ontology, CHEBI_18107)

Link: http://www.hmdb.ca/metabolites/HMDB00299
Set type: metabolite
Association: protein-metabolite associations by manual literature curation
Measurement: association by literature curation

Genes (9):
ITPA, NT5C, NT5C1A, NT5C1B, NT5C2, NT5C3A, NT5E, NT5M, PNP
